# Arteriovenous Graft

Organism: Homo sapiens
Source: Harmonizome dataset DisGeNET Gene-Disease Associations
Set type: disease
Association: gene-disease associations curated from genetic association studies
Measurement: genetic association by data aggregation from genome-wide association and other genetic association studies

Genes (10):
- AHSG (alpha 2-HS glycoprotein)
- BCS1L (BCS1 ubiquinol-cytochrome c reductase complex chaperone)
- BMP7 (bone morphogenetic protein 7)
- NDUFS4 (NADH:ubiquinone oxidoreductase subunit S4)
- PLAT (plasminogen activator, tissue type)
- PLG (plasminogen)
- PTEN (phosphatase and tensin homolog)
- S100A4 (S100 calcium binding protein A4)
- SPP1 (secreted phosphoprotein 1)
- WDHD1 (WD repeat and HMG-box DNA binding protein 1)

Link: https://www.disgenet.org/browser/0/1/0/C0729665
